chromatin binding
Homo sapiens, Gene Ontology annotations

Binding to chromatin, the network of fibers of DNA, protein, and sometimes RNA, that make up the chromosomes of the eukaryotic nucleus during interphase.

Identifier: GO:0003682
Parent terms: is a binding
Child terms with annotated genes: chromatin DNA binding (128); nucleosome binding (76); promoter-specific chromatin binding (81)
Aspect: molecular function
Evidence codes: IBA biological aspect of ancestor; IDA direct assay; IEA electronic annotation; IGI genetic interaction; IMP mutant phenotype; ISS sequence or structural similarity; NAS non-traceable author statement; TAS traceable author statement

Genes annotated directly (178):
- BAP1: enables, IDA PMID:19815555; IEA
- FUS: enables, IDA PMID:25453086; IDA PMID:27731383
- UXT: enables, IDA PMID:21730289
- ZC3H12A: enables, IDA PMID:18364357
- PHF13: enables, IDA PMID:19638409; IBA
- MSH2: enables, IDA PMID:26300262
- MLH1: enables, IDA PMID:26300262; IEA
- UBE2T: enables, IDA PMID:17938197
- ZNF274: enables, IDA PMID:27029610
- CBX1: enables, TAS PMID:9169582; IBA
- NKX2-5: enables, IDA PMID:16678093; IEA
- TOP1: enables, IDA PMID:9049244
- SUV39H1: enables, TAS PMID:10202156
- NCAPH: contributes to, IEA | enables, IBA
- MSL1: contributes to, IBA
- PCLAF (PCNA clamp associated factor): enables, IDA PMID:23000965
- UBTF (upstream binding transcription factor): enables, IDA PMID:26089203
- PARP1: enables, IDA (part of DNA repair; occurs in chromatin) PMID:30675909; IDA (part of DNA repair; occurs in chromatin) PMID:34874266; IDA (part of DNA damage response; occurs in chromatin) PMID:35013556
- CHD8: enables, IDA PMID:22083958; IBA; IEA
- RELA: enables, IDA PMID:19058135; IEA
- RCC1: enables, IDA PMID:2677018
- MPHOSPH8: enables, IDA PMID:29211708; IBA
- MCM9: enables, IDA (happens during DNA damage response) PMID:23401855; IDA PMID:26300262; IEA
- BRD4: enables, IDA PMID:20871596; IDA PMID:23728299; IBA
- POLR3G: enables, IDA PMID:24107381
- TOP2B: enables, IDA PMID:9049244; IEA
- GMNN: enables, IDA PMID:11125146
- MORC2 (MORC family CW-type zinc finger 2): enables, IDA PMID:23260667; IDA PMID:29211708
- RNF168: enables, IDA PMID:19203578; IDA PMID:19203579; IDA PMID:19500350; IEA
- CENPF: enables, NAS PMID:9891037
- ESR1: enables, IDA PMID:17505058; IDA PMID:20080953; IEA
- UPF1: enables, IDA PMID:16488880
- PBRM1 (polybromo 1): enables, NAS PMID:11078522; IEA; IBA
- RNF2: enables, IDA PMID:25519132; IBA; IEA
- PARP2 (poly(ADP-ribose) polymerase 2): enables, IDA PMID:32939087
- DPPA2 (developmental pluripotency associated 2): enables, IEA; IBA
- MCM3AP: enables, IDA PMID:23652018
- APTX (aprataxin): enables, IDA PMID:15044383
- TOP2A: enables, IDA PMID:9049244; IEA
- CHAF1B: enables, TAS PMID:7600578
- SOX9 (SRY-box transcription factor 9): enables, IDA PMID:20484372
- FOXN4: enables, IEA; ISS PMID:22323600
- TDRD3: enables, IDA PMID:21172665
- SIRT6: enables, IDA PMID:27043296; IDA (part of positive regulation of stem cell differentiation; occurs in chromatin) PMID:27912097; IMP PMID:33067423; IEA
- SMC2: contributes to, IEA | enables, IBA
- CENPB (centromere protein B): enables, NAS PMID:1893793; IEA
- TSHZ3 (teashirt zinc finger homeobox 3): enables, IDA PMID:19343227
- NUP62: enables, NAS PMID:11852044
- MCMBP: enables, IDA (happens during mitotic S phase) PMID:17296731; IBA
- KMT5B (lysine methyltransferase 5B): enables, IDA PMID:28114273; IEA
- PELP1: enables, IDA PMID:17505058
- HPF1: enables, IDA PMID:32939087
- FOXO1: enables, ISS PMID:22510882
- SIRT2: enables, IDA PMID:23908241
- PRKCB: enables, IDA PMID:20228790
- BAHD1: enables, IDA PMID:19666599; IEA; IBA
- POLD1: enables, IDA PMID:16762037; IDA PMID:24939902
- RARA: enables, IDA PMID:20080953
- CREB3: enables, IDA PMID:16940180
- CENPA: enables, TAS PMID:7962047
- CHAF1A: enables, TAS PMID:7600578
- POLG: enables, IDA PMID:18063578
- HDAC3: enables, IDA PMID:16569215; IDA PMID:18417529; IEA
- FAAP24: enables, IDA PMID:20347429; IBA
- ERCC6: enables, IMP PMID:25820262; IDA PMID:26620705
- TP53: enables, IDA PMID:16322561; IDA PMID:17599062; IDA PMID:26334721; IEA
- BCL6 (BCL6 transcription repressor): enables, IDA PMID:12097386; IEA
- CGAS: enables, IDA PMID:28738408; IDA PMID:32817552; IDA PMID:32911482; IDA PMID:32912999; 4 more
- EP300: enables, IMP PMID:17641689; IDA PMID:24939902; IDA PMID:25818647; IEA
- AUTS2 (activator of transcription and developmental regulator AUTS2): enables, IDA PMID:25519132
- POLA1: enables, IDA PMID:16762037; IBA
- RAD51: enables, IDA (happens during DNA damage response) PMID:23401855; IEA
- SETDB1: enables, IDA PMID:27029610
- NOC2L: enables, IDA PMID:16322561; IDA PMID:20123734
- GPER1: enables, IDA PMID:20551055
- RBMX (RNA binding motif protein X-linked): enables, IDA PMID:18541147
- SMAD6: enables, IDA PMID:16491121
- KDM8: enables, IDA PMID:20457893; IBA; IEA
- LRWD1: enables, IDA PMID:20932478; IBA
- ELK4: enables, IDA PMID:22722849
- TRIM28: enables, IDA PMID:27029610; IBA
- FANCM: enables, IDA PMID:20347429
- USP51: enables, IDA PMID:27083998
- APP: enables, IGI with APP, APP (has input MME; occurs in neuron) PMID:19057576
- OBI1: enables, IDA PMID:31160578
- KAT2A: enables, IDA PMID:29211711; IEA
- KMT5C (lysine methyltransferase 5C): enables, IDA PMID:28114273; IEA
- TFAM: enables, IDA PMID:18063578
- SIRT7: enables, IDA PMID:22722849
- SMC4: contributes to, IEA
- BCAS3: enables, IDA PMID:17505058
- DDX11: enables, IMP PMID:20124417; IMP PMID:26089203; IDA PMID:26503245; IMP PMID:27477908
- CREBBP (CREB binding lysine acetyltransferase): enables, IDA PMID:24939902; IEA
- DPPA4: enables, IEA; IBA
- CAMTA2: enables, IDA PMID:16678093
- WAC: enables, IDA PMID:21329877; IBA
- PKN1: enables, IDA PMID:18066052
- CDCA5: enables, TAS PMID:15837422
- SPI1: enables, ISS (occurs in neutrophil); ISS (happens during pro-T cell differentiation); IEA
- POLQ: enables, IDA PMID:25642963
- ZFP57 (ZFP57 zinc finger protein): enables, IDA PMID:30602440
- MCM8 (minichromosome maintenance 8 homologous recombination repair factor): enables, IDA (happens during DNA damage response) PMID:23401855
- TAL1: enables, IDA PMID:16763211; IEA
- MPO: enables, TAS PMID:2829220
- DDX1: enables, IDA PMID:19058135
- MBD5: enables, IDA PMID:20700456; IBA
- CSNK2B: enables, IDA PMID:25519132
- PCNA: enables, IDA PMID:23277426; IDA PMID:24939902
- EZH1: enables, TAS PMID:8921387; IBA; IEA
- AR: enables, IDA PMID:21730289
- SMARCE1: enables, TAS PMID:9435219
- POLR1A: enables, IDA PMID:26089203
- ASF1A: enables, NAS PMID:10759893; IEA
- TP63: enables, IDA PMID:20123734; IEA
- PHF8: enables, IDA PMID:20622854
- SHMT2: enables, IDA PMID:18063578
- POLR3D: enables, IDA PMID:24107381; IEA
- URI1: enables, IDA PMID:21730289; IBA
- PSIP1: enables, IDA PMID:20974633
- TICRR: enables, IDA PMID:20080954; IBA
- DNAJC2: enables, IDA PMID:21179169
- TRIM24: enables, IDA PMID:21164480; IEA
- NKAP: enables, IDA PMID:19409814; IEA; IBA
- RAN: enables, TAS PMID:1961752
- APBB1: enables, IDA PMID:19343227
- SMC1A: enables, IDA PMID:11076961; IEA
- ACTRT1: enables, IDA PMID:28869610; IBA
- L3MBTL3: enables, IDA PMID:33980486; IBA
- MRNIP: enables, IDA PMID:27568553; IBA
- ACTL6A: enables, TAS PMID:9845365; IBA; IEA
- MED1: enables, IMP PMID:17641689; IEA
- POLE: enables, IDA PMID:16762037
- HNRNPU: enables, IDA PMID:11909954; IDA PMID:28622508; IDA PMID:9405365; IEA
- NUCKS1: enables, IDA PMID:26323318
- NELFE: enables, IDA (part of transcription pausing by RNA polymerase II; occurs in chromatin) PMID:14701750; IDA (part of negative regulation of transcription elongation by RNA polymerase II; occurs in chromatin; directly negatively regulates DNA-directed RNA polymerase activity) PMID:27256882; IEA
- CENPS: enables, IDA PMID:20347429; IBA
- L3MBTL1: enables, IDA PMID:18408754; IBA
- ATF5 (activating transcription factor 5): enables, IDA PMID:21212266; IEA
- ATRX: enables, IDA PMID:27029610; IEA
- AIRE (autoimmune regulator): enables, IDA PMID:18292755; IBA
- EZH2: enables, IDA PMID:20154697; IBA; IEA
- HCFC1: enables, IDA PMID:21285374
- EGFR: enables, IDA PMID:20551055
- MBD6: enables, IDA PMID:20700456; IBA
- SETSIP: enables, IDA PMID:22869753; IBA
- SSBP1: enables, IDA PMID:18063578
- KAT5: enables, IDA PMID:29335245; IDA PMID:33076429; IEA
- TASOR: enables, IDA PMID:29211708; IBA
- CRAMP1: enables, IEA; IBA
- TPR: enables, IDA PMID:17897941
- CHD7 (chromodomain helicase DNA binding protein 7): enables, TAS PMID:17299439; IBA
- PRIMPOL: enables, IDA PMID:24240614; IDA PMID:28534480; IBA
- GLI1: enables, IDA PMID:19706761; IEA
- MLLT3: enables, IDA PMID:25417107; IDA PMID:27105114; IBA
- COQ7: enables, IDA PMID:25961505
- CTNNB1: enables, ISS (has input CACNA1G); IEA
- ZKSCAN3: enables, IDA PMID:18940803
- MLLT10 (MLLT10 histone lysine methyltransferase DOT1L cofactor): enables, IDA PMID:26439302
- TOX3: enables, IDA PMID:21172805
- CDT1: enables, IDA PMID:11125146
- ING2: enables, TAS PMID:10072587
- NFAT5: enables, IDA PMID:34049076
- DHX30: enables, IDA PMID:18063578
- KDM1A: enables, IDA PMID:16079795; IDA PMID:20228790; IDA PMID:24217620; IDA PMID:33980486; 2 more
- GATA2: enables, IDA PMID:19242469; IEA
- RNF8: enables, IDA PMID:18001824; IDA PMID:18001825; IEA
- GRWD1: enables, IDA PMID:25990725
- KLHDC3: enables, IDA PMID:12606021; IEA; IBA
- SAMD1: enables, IDA PMID:33980486; IBA
- GLYR1: enables, IDA PMID:29759984; IEA
- VCX (variable charge X-linked): enables, TAS PMID:12862317
- HMGN5: enables, NAS PMID:11161810; IEA
- MAPK15: enables, IDA PMID:20733054
- STPG4: enables, ISS; IBA; IEA
- MEF2A: enables, IDA PMID:21468593; IEA
- ANKRD17: enables, IDA PMID:19150984
- IKZF5: enables, IMP PMID:31217188
- PWWP2A: enables, IDA PMID:28645917; IBA

Genes annotated directly: enables, IBA (80):
ACTL6B ASXL1 ASXL2 ASXL3 ATAD2 ATAD2B ATXN1L BRD2 BRD3 BRDT CBX3 CBX6 CBX8 CDC45 CHD1 CHD2 CHD3 CHD4 CHD5 CHD6 HMGN1 HMGN2 HMGN2P46 HMGN3 HMGN4
KAT6A KAT6B KAT7 L3MBTL2 L3MBTL4 MBTD1 MLLT1 MTF2 NAP1L1 NAP1L3 NAP1L4 NCAPH2 NOC3L NPM1 NPM3 PHC2 PHC3 PHF1 PHF10 PHF19 RAD21 RAD21L1 REC8 SAMD11 SAMD7
SCMH1 SCML1 SCML2 SCML4 SET SFMBT1 SFMBT2 SMARCA1 SMARCA5 SMARCAD1 STAG2 STAG3 TADA2A TADA2B TAF2 TSPY1 TSPY10 TSPY2 TSPY3 TSPY4 TSPY8 TSPY9 TSPYL1 TSPYL2 TSPYL3
TSPYL4 TSPYL5 TSPYL6 TTF1 WDHD1

Genes annotated directly: enables, ISS (14):
ACSS2, CREB3L1, FMR1, GMNC, HDAC2, HMGA1, NCOA6, NR5A2, NSD1, PPARG, PRDM11, STAT5B, TFAP2A, ZNF431

Genes annotated directly: enables, ISS; IEA (22):
- CCNT2 (cyclin T2)
- CDYL (chromodomain Y like)
- PRKAA1 (protein kinase AMP-activated catalytic subunit alpha 1)
- MYOD1 (myogenic differentiation 1)
- MEIOB (meiosis specific with OB-fold)
- CDK9 (cyclin dependent kinase 9)
- ZNF354B (zinc finger protein 354B)
- EPOP (elongin BC and polycomb repressive complex 2 associated protein)
- RAG2 (recombination activating 2)
- NEUROG1 (neurogenin 1)
- NR5A1 (nuclear receptor subfamily 5 group A member 1)
- NEUROD1 (neuronal differentiation 1)
- EGR2 (early growth response 2)
- PRKAA2 (protein kinase AMP-activated catalytic subunit alpha 2)
- NONO (non-POU domain containing octamer binding)
- REST (RE1 silencing transcription factor)
- JARID2 (jumonji and AT-rich interaction domain containing 2)
- CITED2 (Cbp/p300 interacting transactivator with ED-rich tail 2)
- CITED1 (Cbp/p300 interacting transactivator with ED-rich tail 1)
- SFPQ (splicing factor proline and glutamine rich)
- KAT2B (lysine acetyltransferase 2B)
- SAFB (scaffold attachment factor B)

Genes annotated directly: enables, IEA (177):
ADNP, AJUBA, ARID3A, ARID3C, ARID5A, ARX, ASCL1, ASH1L, ATF2, ATXN7, BAHCC1, BARX2, BEND6, BMI1, CALCOCO1, CBX2, CBX4, CCNT1, CDC6, CDK1, CEBPA, CEBPB, CIC, CKS2, CRX,
CTBP1, CTCF, DLX1, DLX2, DLX3, DMRT1, DNMT1, DNMT3A, E2F4, EBF2, EED, ELK1, EOMES, ERG, EXO1, FABP1, FEZF2, FLI1, FOS, FOSL2, FOXA1, GABPA, GATA1, GATA4, GATA6,
GLI3, GRHL2, HDAC1, HDAC5, HDAC7, HELLS, HES1, HESX1, HINFP, HNF1A, HNF4A, HNRNPD, HOXC13, HOXD10, HOXD13, HSF1, IFT74, ISL1, JDP2, JUN, KDM3A, KDM5A, KDM6B, KLF14, KMT2A,
LDB1, LHX2, MACROH2A1, MBD1, MBD2, MED12, MEIS1, MEOX1, MITF, MNT, MORF4L1, MSGN1, MSH6, MTA1, MTA2, MTA3, NCOA1, NCOA2, NCOA5, NCOR2, NELFA, NFATC2, NFE2L1, NFIA, NFKB1,
NKAPL, NKX6-1, NOTCH1, NSD2, NUDT21, NUPR1, ONECUT1, ORC1, OVOL2, PATZ1, PAX6, PBX2, PDX1, PITX2, PKNOX1, PLAC8, POLR2B, POLR3A, POU1F1, POU4F1, POU4F2, PRDM13, PRDM8, PRMT6, PROP1,
PTF1A, PUS1, RARG, RBPJ, RBPJL, RCOR1, RERE, RIT2, RNF20, RPA1, SARNP, SATB1, SATB2, SIN3A, SIN3B, SIX1, SKIL, SKOR2, SLC30A9, SMAD2, SMAD3, SMAD4, SMARCC1, SMARCD1, SMARCD3,
SMC3, SNAI2, SOX10, SOX14, SOX15, SP3, SREBF1, SRF, SSRP1, SUPT5H, SUZ12, SVEP1, TCF4, TGIF1, THRB, TLE4, TNRC18, TRIM37, TTC21B, TTC5, YAP1, YBX1, YY1, ZC3H4, ZEB1,
ZNF445, ZNHIT1

Genes annotated directly: enables, IBA; IEA (17):
- ATXN1 (ataxin 1)
- CBX5 (chromobox 5)
- EP400 (E1A binding protein p400)
- ING5 (inhibitor of growth family member 5)
- MECP2 (methyl-CpG binding protein 2)
- MEN1 (menin 1)
- NAP1L2 (nucleosome assembly protein 1 like 2)
- NIPBL (NIPBL cohesin loading factor)
- NPM2 (nucleophosmin/nucleoplasmin 2)
- PAF1 (PAF1 component of Paf1/RNA polymerase II complex)
- PHC1 (polyhomeotic homolog 1)
- PHF21A (PHD finger protein 21A)
- RING1 (ring finger protein 1)
- SMARCA2 (SWI/SNF related BAF chromatin remodeling complex subunit ATPase 2)
- SMARCA4 (SWI/SNF related BAF chromatin remodeling complex subunit ATPase 4)
- STAG1 (STAG1 cohesin complex component)
- WDR82 (WD repeat domain 82)

Complexes and other annotated entities (9):
- Nuclear meiotic cohesin complex, RAD21 variant: enables, NAS PMID:32409525
- DNA replication factor C complex, ATAD5 variant: enables, NAS PMID:38871854
- PCNA homotrimer: enables, IDA PMID:24939902
- Nuclear meiotic cohesin complex, REC8 variant: enables, NAS PMID:32409525
- Nuclear meiotic cohesin complex, RAD21L1 variant: enables, NAS PMID:32409525
- DNA replication factor C complex, CHTF18 variant: enables, NAS PMID:12930902
- Nuclear mitotic cohesin complex, STAG1 variant: enables, NAS PMID:32409525
- MiDAC histone deacetylase complex, HDAC1 variant: enables, IDA PMID:25653165
- Nuclear mitotic cohesin complex, STAG2 variant: enables, NAS PMID:32409525

Further genes annotated to more specific terms (138):
ACTB ACTN4 ACTR6 AHDC1 APEX1 ARID1A ARID1B ATF4 ATOH1 CABIN1 CASC11 CCAT1 CFDP1 CHD1L CLOCK DDX17 DDX5 DHX9 DNTTIP1 EGR1 EHMT2 ERCC1 ERCC3 ERCC4 FOSL1
FOXC1 FOXC2 FOXO3 FOXO4 GADD45A GATAD2B GLI2 GRHL1 GRHL3 GTF2B GTF2F1 H1-0 H1-1 H1-10 H1-2 H1-3 H1-4 H1-5 H1-6 H1-7 H1-8 H1-9P H2AZ1 H3-3A H3-5
H3Y1 HIRA HMGA2 HNF1B HNRNPC HP1BP3 HR IKZF3 INSM1 IRF3 JMJD1C KAT8 KDM3B KDM4D KDM6A KLF4 LHX3 LINC00941 MACROH2A2 MBD3 MLLT6 MORF4L2 MSL2 MSL3 MSL3B
MYOG NDN NEUROG3 NR1H3 NR3C1 NRL NUP98 OGT PCBP2 PCGF1 PCGF2 PER1 POLE3 POLR2A PPARGC1A PRDM1 PRDM14 PRDM15 PWP1 PWWP3A RBBP4 RBL1 RBL2 RNF169 RNF4
RUVBL2 RXRA RXRB SAP30L SBNO1 SBNO2 SIRT1 SMARCB1 SMARCC2 SMARCD2 STAT1 STAT3 STAT5A SUPT16H SUPT6H TAF10 TBR1 TCF7L2 THRA TOX TOX2 TOX4 TP73 UTY VAX1
VAX2 VRK1 WBP2 WBP2NL WDR13 XBP1 ZIC1 ZIC2 ZIC3 ZNF304 ZNF609 ZNF683 ZNF750
